Compound: RAPASTINEL
Species: Homo sapiens
Database: Probes & Drugs

Targets (7):
- GRIN1 (glutamate ionotropic receptor NMDA type subunit 1): partial agonist; drug target
- GRIN2A (glutamate ionotropic receptor NMDA type subunit 2A): partial agonist; drug target
- GRIN2B (glutamate ionotropic receptor NMDA type subunit 2B): partial agonist; drug target
- GRIN2C (glutamate ionotropic receptor NMDA type subunit 2C): partial agonist; drug target
- GRIN2D (glutamate ionotropic receptor NMDA type subunit 2D): partial agonist; drug target
- GRIN3A (glutamate ionotropic receptor NMDA type subunit 3A): partial agonist; drug target
- GRIN3B (glutamate ionotropic receptor NMDA type subunit 3B): partial agonist; drug target
